PMC6647377-12035 2018 1406 MOESM4 ESM.docx-0-Table S4 Normalized Expression Ratio NER Of The Candidate Genes In The Blood Leucocytes Of The MDD Patients Relative To The Control Subjects NR1H2
Homo sapiens, Enrichr library Rummagene transcription factors

Study: PMC6647377
Set type: gene sets mined from supplementary tables of open-access papers
Resource: https://rummagene.com/

Genes (11):
- DNMT1 (DNA methyltransferase 1)
- DNMT3A (DNA methyltransferase 3 alpha)
- DNMT3B (DNA methyltransferase 3 beta)
- EHMT2 (euchromatic histone lysine methyltransferase 2)
- HDAC2 (histone deacetylase 2)
- HDAC4 (histone deacetylase 4)
- HDAC5 (histone deacetylase 5)
- HDAC6 (histone deacetylase 6)
- HDAC8 (histone deacetylase 8)
- KAT2A (lysine acetyltransferase 2A)
- UBE2A (ubiquitin conjugating enzyme E2 A)
